nhr-12 (Nuclear hormone receptor family member nhr-12;Nuclear receptor)
Caenorhabditis elegans, ChIP-Atlas target genes

Method: ChIP-seq peaks within 1 kb of the transcription start site, averaged over public experiments; at most 1,000 genes are listed

Genes ranked by mean peak score (84):
Y57G11C.8, frm-5.2, C26H9A.3, srv-21, Y80D4G.2, C55C3.8, clec-9, F39E9.14, srt-28, C24B9.3, Y57G11C.1130, Y62E10A.3, trf-2, egas-1, Y71A12B.12, srz-32, sre-47, clc-23, srd-43, srh-246, K08D8.6, K08D8.1, clec-47, tyr-5, ugt-24,
C49A9.6, C43G2.3, snf-7, Y47H10A.4, cdk-14, Y1A5A.1, C36E8.6, T13G4.4, dpm-1, Y71F9AR.2, sdz-19, pie-1, str-52, srbc-20, Y8A9A.2, rgs-8.2, C03B1.10, rgs-8.1, ZK1053.2, fbxa-75, C53C11.4, Y51B9A.5, atx-2, ecps-1, rpl-15,
K11H12.8, K11H12.1, fmo-2, rpl-3, cka-2, asp-19, Y87G2A.25, Y62H9A.7, R12A1.3, K08E7.8, str-44, C42D4.19, tasp-1, rnf-113, K01G5.10, F14E5.8, C04F12.7, gpap-1, scpr-1, elk-2, agt-2, F09E5.3, cdc-48.1, T13C5.6, C14F11.7,
C04B4.6, iff-2, F54C9.14, rpl-18A, Y17G9B.5, ZK1248.17, H41C03.3, rps-20, ekl-4
